Gene group: Ajuba family
Species: Homo sapiens
Database: HGNC gene groups
Identifier: HGNC group 1403
Parent terms: subgroup of LIM domain containing

Members (3):
- WTIP (WT1 interacting protein)
- AJUBA (ajuba LIM protein)
- LIMD1 (LIM domain containing 1)
